# thymus lymphoma cell line

Organism: Homo sapiens
Source: Harmonizome dataset TISSUES Text-mining Tissue Protein Expression Evidence Scores
Set type: tissue
Association: protein-tissue associations from automated text-mining of biomedical literature
Measurement: association by text-mining

Genes (114):
THY1, STK16, IL9, IL2, MRAS, LDHB, CD4, GALNT12, TRAC, SCD5, FCAMR, CD8B, SPRYD3, NCDN, DLX2, LSP1, TSEN54, CD3G, SUDS3, LPXN, TCIM, HLA-E, CEACAM3, GMDS, SCD,
ATP5F1E, CCL1, NPB, CD7, CD247, LCK, AKTIP, CCR8, MST1R, TCN2, PTPRA, ENGASE, HLA-B, JAK1, CD44, PTPRC, LGALS7, S100A6, LPO, TPPP, REV1, M6PR, MGAT5, PLVAP, RPLP0,
TFRC, TRAF5, ART1, IL5, LGALS1, MBP, FYN, ARHGAP18, TFCP2, LY6E, STARD13, CD79A, CPM, NECTIN2, MTAP, GCNT4, ATP6V0A2, CNTFR, GATM, S100A4, ITIH4, CD28, NAGA, SOX4, MOGS,
CXCL6, BSG, CBL, GCNT1, GCNT2, NRL, PVR, AKAP13, NPAT, SACS, NELFCD, STAT1, LGALS4, PTPRD, CD69, PTPN12, PHGDH, UROD, CD226, SIRT3, NFAT5, IL2RA, STAT3, PHYH, PROK2,
CENPV, IGHV5-51, CKB, EFNA5, CD3D, CD5, PRSS3, ERVW-1, CD99, DHDH, PTPN11, NDUFA5, SOCS2, KLRA1P
